Set: TG(20:1(11Z)/22:2(13Z,16Z)/24:1(15Z))
Species: Homo sapiens
Database: Harmonizome dataset HMDB Metabolites of Enzymes
Link: http://www.hmdb.ca/metabolites/HMDB50683
Set type: metabolite
Association: protein-metabolite associations by manual literature curation
Measurement: association by literature curation

Genes (34):
- APOB (apolipoprotein B)
- APOA1 (apolipoprotein A1)
- CETP (cholesteryl ester transfer protein)
- LPL (lipoprotein lipase)
- CPT1B (carnitine palmitoyltransferase 1B)
- MOGAT2 (monoacylglycerol O-acyltransferase 2)
- APOA4 (apolipoprotein A4)
- APOA5 (apolipoprotein A5)
- LIPG (lipase G, endothelial type)
- LIPF (lipase F, gastric type)
- SLC27A1 (solute carrier family 27 member 1)
- PNLIPRP1 (pancreatic lipase related protein 1)
- APOE (apolipoprotein E)
- CPT1A (carnitine palmitoyltransferase 1A)
- PNLIP (pancreatic lipase)
- PNPLA4 (patatin like domain 4, phospholipase and triacylglycerol lipase)
- P4HB (prolyl 4-hydroxylase subunit beta)
- PLB1 (phospholipase B1)
- CES1 (carboxylesterase 1)
- PNLIPRP2 (pancreatic lipase related protein 2 (gene/pseudogene))
- LIPE (lipase E, hormone sensitive type)
- MTTP (microsomal triglyceride transfer protein)
- CD36 (CD36 molecule (CD36 blood group))
- APOC3 (apolipoprotein C3)
- LIPA (lipase A, lysosomal acid type)
- CPT2 (carnitine palmitoyltransferase 2)
- DGAT1 (diacylglycerol O-acyltransferase 1)
- PNPLA3 (patatin like domain 3, 1-acylglycerol-3-phosphate O-acyltransferase)
- LIPC (lipase C, hepatic type)
- MGLL (monoglyceride lipase)
- MOGAT3 (monoacylglycerol O-acyltransferase 3)
- DGAT2 (diacylglycerol O-acyltransferase 2)
- CEL (carboxyl ester lipase)
- MOGAT1 (monoacylglycerol O-acyltransferase 1)
